# ZNF382 (zinc finger protein 382)

Organism: Homo sapiens
Source: ChEA3 tissue library, skin
Content: genes co-expressed with the factor in samples of this tissue

Co-expressed genes (300):
C5AR2, CA5A, NPFFR1, FRRS1L, SAG, ZNF556, RP11-307A17.2, FCAR, ZBTB8B, TSLIG3C, ZNF713, TCF23, HAMP, KIR3DX1, ACBD7, ZNF793, RP11-586D19.1, NCMAP, PPP5D1P, MEFV, SPIB, NIBAN3, ABHD1, HCAR1, RP5-1000K24.2,
ZNF665, CEACAM22P, MORN3, MRPS17P1, CTCFL, SCIMP, KIF6, GALR1, F2RL3, CTD-2521M24.4, NLRP12, C2orf81, FAM227A, PSPN, CFAP92, CTRC, BCL2L15, PTCHD1, DACT3, ZNF774, ADGRD2, NUGGC, TMEM213, MCF2L2, ZNF383,
A1BG, AC073065.3, SLC26A8, CFAP97D1, TPTE2P2, AP4S1, TMEM266, CYP1A2, CCDC198, ZNF674, RP11-169L17.3, MYT1L, CHST6, ATP1A4, PLEKHD1, AC110926.4, SSTR2, PKD1L2, C2orf92, PRR19, TRIM73, AC156455.2, ZNF554, CRX, IYD,
PTGES3L, OLA1P3, CDC20B, ZNF785, PDE4C, MOBP, EYS, FFAR4, IL12RB1, KLB, CATSPERG, WDR31, FAM221A, YWHAQP5, ASB18, SVOP, TERB1, CHRNA7, RP11-286N22.8, TOGARAM2, PDCD6IPP2, KCNG4, ZNF169, DGKB, RASGRP3,
PDZD7, RP11-44F14.1, BEND2, SLC35E3, SLC36A2, USHBP1, LRRC74B, SLC28A2, IZUMO2, OR51E2, RP11-153M7.3, AC016712.1, MTFMT, SLC11A1, AP006285.1, AP006285.2, TMC2, SCN3B, GEMIN6, ZNF844, LRRC57, ZNF829, PDE6A, LY9, STMND1,
KCNK3, CTC-281F24.3, SPATA6L, CLNK, RP11-58E21.1, MPLKIP, GPR82, TMEM78, LAIR1, GRM6, RP11-566K19.12, RP11-77H9.1, EFCAB3, TTC16, LINC02898, CFAP74, SMIM31, SULT2A1, RPS6P20, UNC13C, NMNAT1, KCNA7, SLC52A1, GLIPR1L2, SLC14A2,
FBXO24, LGSN, RP11-15G8.1, CYP3A43, ST18, SLC60A2, CIBAR1P2, SPMIP5, SLC19A3, POLN, ANKRD62, WNT9B, FBXL18, AGBL4, ADH4, RPS6KA5, ZNF835, TMEM236, P2RX5-TAX1BP3, ABCC6, ZKSCAN3, VSIG1, ZNF154, AGXT, C8orf34,
LINC03042, RP11-1016B18.1, COL28A1, RP11-124D2.7, ZNF766, MSANTD1, CTB-134H23.3, NPAP1, RBM22P2, NR5A2, GTF2IRD2, SV2C, SLC13A5, ZNF891, EFCAB12, CAPS, RP11-153I24.5, SYT5, ONECUT3, ZNF660, LILRA2, RP11-229P13.2, ZIM3, KCTD19, STRC,
FCRL2, LILRA6, MYCBPAP, GOLGA6L22, ADGRG2, IZUMO1, NKAP, TLR10, SRARP, CDKL5, CDH7, PRR27, ACSM2B, KLRK1, TMEM130, CCDC62, CMB9-22P13.1, CRYBB2P1, RHBG, ART4, HTRA4, RP11-111M22.2, DFFB, CHRNB4, ST8SIA5,
ZBTB8A, MGAT4C, ZNF557, DNAJC5B, OPRM1, AC111200.2, DIRAS2, SERPINA10, USP8, ACOXL, TMEM105, LRRD1, BNIP3P28, CACNG8, RIMS2, GFI1B, ADAM29, ZNF19, RP11-270M14.1, CCDC30, C4orf36, RP11-583F2.1, MAPT, CATSPERB, CPAMD8,
RPLP0P2, RP11-809N15.3, ZNF716, PLA2G2C, NWD1, HMGB1P8, LDHAL6CP, DHODH, ZNF8, CYP17A1, FAM153CP, RGR, BCL2L14, MTCO1P25, ZNF620, RNF125, DRAXIN, TLCD3B, CABP4, TMEM145, LILRB1, HMGB1P39, DRC8, OLA1P2, RHEX,
ZIK1P1, ZNF506, HINFP, CD300LG, AARD, SPIRE2, DAND5, POU5F1B, ZNF385C, AC009967.3, ANKLE1, TMEM192, ZNF843, GP2, ZNF101, RP11-339B9.1, LRTOMT, PRAM1, CREG2, SPN, MDS2, FAM9C, SPACA6, C4BPB, FAM74A4
